positive regulation of smooth muscle cell migration
Rattus norvegicus, Gene Ontology annotations

Any process that activates, maintains or increases the frequency, rate or extent of smooth muscle cell migration.

Identifier: GO:0014911
Parent terms: is a regulation of smooth muscle cell migration; is a positive regulation of cell migration
Regulates: positively regulates smooth muscle cell migration
Child terms with annotated genes: positive regulation of smooth muscle cell chemotaxis (6); positive regulation of vascular associated smooth muscle cell migration (40)
Aspect: biological process
Evidence codes: IBA biological aspect of ancestor; IDA direct assay; IEA electronic annotation; IMP mutant phenotype; ISO sequence orthology; ISS sequence or structural similarity

Genes annotated directly (42):
- Pdgfrb (platelet derived growth factor receptor beta): involved in, ISS; IBA; ISO
- P2ry2 (purinergic receptor P2Y2): involved in, IMP PMID:11934835
- Bcl2 (BCL2, apoptosis regulator): acts upstream of or within, ISO
- Hmgb1 (high mobility group box 1): involved in, IDA PMID:11257120
- Itgb3 (integrin subunit beta 3): involved in, IMP PMID:12606526; IMP PMID:18209569
- Rab5a (RAB5A, member RAS oncogene family): involved in, IMP PMID:21125971
- Myc (MYC proto-oncogene, bHLH transcription factor): involved in, IMP PMID:8421701
- Hdac4 (histone deacetylase 4): involved in, IMP PMID:24166750
- P2ry6 (pyrimidinergic receptor P2Y6): involved in, IMP PMID:11934835
- Rps6kb1 (ribosomal protein S6 kinase B1): involved in, IMP PMID:16148030
- Il6st (interleukin 6 cytokine family signal transducer): involved in, IMP PMID:17322172
- Ccn4 (cellular communication network factor 4): involved in, IMP PMID:23807044
- Src (SRC proto-oncogene, non-receptor tyrosine kinase): involved in, IMP PMID:19736311
- Sema6d (semaphorin 6D): acts upstream of or within, ISO
- Rapgefl1 (Rap guanine nucleotide exchange factor like 1): involved in, IEA
- Arpc2 (actin related protein 2/3 complex, subunit 2): involved in, IMP PMID:24152438
- Rapgef3 (Rap guanine nucleotide exchange factor 3): involved in, IMP PMID:18697745; IEA
- Pgr (progesterone receptor): involved in, IMP PMID:21440892
- Itga2 (integrin subunit alpha 2): involved in, IMP PMID:19239475
- Mmp1 (matrix metallopeptidase 1): involved in, IMP PMID:19465549
- Pdgfb (platelet derived growth factor subunit B): involved in, IMP PMID:17449016; IEA; ISO
- Postn (periostin): involved in, IMP PMID:16325820
- Has2 (hyaluronan synthase 2): involved in, IMP PMID:17080198
- Rapgef5 (Rap guanine nucleotide exchange factor 5): involved in, IEA
- Camk2d (calcium/calmodulin-dependent protein kinase II delta): involved in, IMP PMID:18385282
- Rapgef4 (Rap guanine nucleotide exchange factor 4): involved in, IDA PMID:18697745; IEA
- Mif (macrophage migration inhibitory factor): involved in, IMP PMID:18270460
- Crk (CRK proto-oncogene, adaptor protein): involved in, IMP PMID:12714323
- Ptk2 (protein tyrosine kinase 2): involved in, IMP PMID:12133282
- Fga (fibrinogen alpha chain): involved in, IDA PMID:11368999
- Foxo4 (forkhead box O4): involved in, IMP PMID:17242183
- Ptger4 (prostaglandin E receptor 4): involved in, IMP PMID:17080198
- Plau (plasminogen activator, urokinase): involved in, IMP PMID:9315743
- Nox4 (NADPH oxidase 4): involved in, IMP PMID:18567639
- Stat5b (signal transducer and activator of transcription 5B): involved in, IMP PMID:16527988
- Egr1 (early growth response 1): involved in, IMP PMID:23973488
- Pde4d (phosphodiesterase 4D): involved in, IMP PMID:21776361
- Il18 (interleukin 18): involved in, IMP PMID:22636674
- F3 (coagulation factor III, tissue factor): involved in, IDA PMID:10840019
- Rab5al1 (Rab5a, member RAS oncogene family-like 1): involved in, IMP PMID:21125971
- Tlr4 (toll-like receptor 4): acts upstream of or within, ISO
- Cyp1b1 (cytochrome P450, family 1, subfamily b, polypeptide 1): involved in, IMP PMID:20439821

Genes annotated directly: involved in, ISO (4):
Vtn, S100a11, Ccl5, Igf1

Further genes annotated to more specific terms (44):
- Adamts1 (ADAM metallopeptidase with thrombospondin type 1 motif, 1)
- Ager (advanced glycosylation end product-specific receptor)
- Agt (angiotensinogen)
- Aif1 (allograft inflammatory factor 1)
- Atp7a (ATPase copper transporting alpha)
- Ddr2 (discoidin domain receptor tyrosine kinase 2)
- Dock4 (dedicator of cytokinesis 4)
- Dock5 (dedicator of cytokinesis 5)
- Dock7 (dedicator of cytokinesis 7)
- Fat1 (FAT atypical cadherin 1)
- Fgf9 (fibroblast growth factor 9)
- Gja1 (gap junction protein, alpha 1)
- Igfbp5 (insulin-like growth factor binding protein 5)
- Iqgap1 (IQ motif containing GTPase activating protein 1)
- Kcnn4 (potassium calcium-activated channel subfamily N member 4)
- Lpar1 (lysophosphatidic acid receptor 1)
- Lrp1 (LDL receptor related protein 1)
- Map3k7 (mitogen activated protein kinase kinase kinase 7)
- Mdk (midkine)
- Mdm2 (MDM2 proto-oncogene)
- Mir125a (microRNA 125a)
- Mir135b (microRNA 135b)
- Mir143 (microRNA 143)
- Mir146a (microRNA 146a)
- Mir20a (microRNA 20a)
- Mir21 (microRNA 21)
- Mir221 (microRNA 221)
- Mir26a1 (microRNA 26a-1)
- Mir448 (microRNA 448)
- Mir451a (microRNA 451a)
- Mir499a (microRNA 499a)
- Myo5a (myosin VA)
- Myocd (myocardin)
- Nox1 (NADPH oxidase 1)
- Nr4a3 (nuclear receptor subfamily 4, group A, member 3)
- Nrp1 (neuropilin 1)
- Pak1 (p21 (RAC1) activated kinase 1)
- Pcsk5 (proprotein convertase subtilisin/kexin type 5)
- Pdgfd (platelet derived growth factor D)
- Smo (smoothened, frizzled class receptor)
- Ssh1 (slingshot protein phosphatase 1)
- Tert (telomerase reverse transcriptase)
- Tlr2 (toll-like receptor 2)
- Xbp1 (X-box binding protein 1)
